atg4d
Homo sapiens, Harmonizome dataset GeneRIF Biological Term Annotations

autophagy related 4D, cysteine peptidase. Autophagy is the process by which endogenous proteins and damaged organelles are destroyed intracellularly. Autophagy is postulated to be essential for cell homeostasis and cell remodeling during differentiation, metamorphosis, non-apoptotic cell death, and aging. Reduced levels of autophagy have been described in some malignant tumors, and a role for autophagy in controlling the unregulated cell growth linked to cancer has been proposed. This gene belongs to the autophagy-related protein 4 (Atg4) family of C54 endopeptidases. Members of this family encode proteins that play a role in the biogenesis of autophagosomes, which sequester the cytosol and organelles for degradation by lysosomes. Alternative splicing results in multiple transcript variants. [provided by RefSeq, Jul 2013] (NCBI Entrez Gene Database, 84971)

Set type: biological term
Association: gene-biological term associations from literature-supported statements describing functions of genes
Measurement: association by literature curation

Genes (3):
ATG4D, CASP3, GABARAPL1
